# polyuria

Organism: Mus musculus (genes given as human orthologs)
Source: Harmonizome dataset MPO Gene-Phenotype Associations
Set type: phenotype
Association: gene-phenotype associations from phenotyping studies of knockout mice
Measurement: association by various assays depending on phenotype

An increased rate of urine production. (Human Phenotype Ontology, HP_0000103)

Genes (72):
- ACE (angiotensin I converting enzyme)
- ADAMTS1 (ADAM metallopeptidase with thrombospondin type 1 motif 1)
- ADCY6 (adenylate cyclase 6)
- AGT (angiotensinogen)
- AGTRAP (angiotensin II receptor associated protein)
- AKR1B1 (aldo-keto reductase family 1 member B)
- APRT (adenine phosphoribosyltransferase)
- AQP2 (aquaporin 2)
- AQP3 (aquaporin 3 (Gill blood group))
- ARHGDIA (Rho GDP dissociation inhibitor alpha)
- ATP6V0A4 (ATPase H+ transporting V0 subunit a4)
- AVP (arginine vasopressin)
- AVPR2 (arginine vasopressin receptor 2)
- BCAT2 (branched chain amino acid transaminase 2)
- BSND (barttin CLCNK type accessory subunit beta)
- CD63 (CD63 molecule)
- CDK4 (cyclin dependent kinase 4)
- CLCN5 (Cl-/H+ antiporter 5)
- CLCNKB (chloride voltage-gated channel Kb)
- CLDN2 (claudin 2)
- CLN3 (CLN3 lysosomal/endosomal transmembrane protein, battenin)
- CLTRN (collectrin, amino acid transport regulator)
- COL4A3 (collagen type IV alpha 3 chain)
- CRH (corticotropin releasing hormone)
- CTSA (cathepsin A)
- CYP11B1 (cytochrome P450 family 11 subfamily B member 1)
- DRD2 (dopamine receptor D2)
- FBN1 (fibrillin 1)
- FXYD4 (FXYD domain containing ion transport regulator 4)
- GCG (glucagon)
- GDF15 (growth differentiation factor 15)
- GLIS2 (GLIS family zinc finger 2)
- HNF1A (HNF1 homeobox A)
- HPRT1 (hypoxanthine phosphoribosyltransferase 1)
- HSD11B2 (hydroxysteroid 11-beta dehydrogenase 2)
- IDE (insulin degrading enzyme)
- INS (insulin)
- INSL5 (insulin like 5)
- IRS2 (insulin receptor substrate 2)
- KCNJ1 (potassium inwardly rectifying channel subfamily J member 1)
- LEP (leptin)
- LEPR (leptin receptor)
- LIN7C (lin-7 cell polarity scaffold C)
- MPV17 (mitochondrial inner membrane protein MPV17)
- MTSS1 (MTSS I-BAR domain containing 1)
- NEDD4L (NEDD4 like E3 ubiquitin protein ligase)
- NPR3 (natriuretic peptide receptor 3)
- OIT3 (oncoprotein induced transcript 3)
- PIK3C2A (phosphatidylinositol-4-phosphate 3-kinase catalytic subunit type 2 alpha)
- PSAP (prosaposin)
- PTTG1 (PTTG1 regulator of sister chromatid separation, securin)
- REN (renin)
- SCARB2 (scavenger receptor class B member 2)
- SCD (stearoyl-CoA desaturase)
- SCTR (secretin receptor)
- SLC12A1 (solute carrier family 12 member 1)
- SLC14A1 (solute carrier family 14 member 1 (Kidd blood group))
- SLC14A2 (solute carrier family 14 member 2)
- SLC16A10 (solute carrier family 16 member 10)
- SLC2A9 (solute carrier family 2 member 9)
- SLC4A1 (solute carrier family 4 member 1 (Diego blood group))
- SLC4A11 (solute carrier family 4 member 11)
- SLC4A5 (solute carrier family 4 member 5)
- SLC5A2 (solute carrier family 5 member 2)
- TFCP2L1 (transcription factor CP2 like 1)
- TRPV5 (transient receptor potential cation channel subfamily V member 5)
- UMOD (uromodulin)
- UOX (urate oxidase (pseudogene))
- UPK2 (uroplakin 2)
- VDR (vitamin D receptor)
- WNK4 (WNK lysine deficient protein kinase 4)
- WWTR1 (WW domain containing transcription regulator 1)

Link: http://www.informatics.jax.org/searches/Phat.cgi?id=MP:0001762
